Organism: Homo sapiens
Source: BloodGen3 blood transcription modules
Method: co-expression across 16 blood transcriptome conditions

Genes (24):
UTP3, IMPDH2, MGMT, NUDT2, CKS2, PCCB, POLR2I, RBM34, PHPT1, LOC728492, NACA4P, RPL23A, UQCRC2, COPZ1, GNL3, KARS1, UBE2E2, BTF3L4, GIMAP2, PRPSAP2, SIRPG, PEX16, VIPR1, DBT

Module: M14.23 Gene transcription
Module aggregate: A1
